Organism: Homo sapiens
Source: DisGeNET, all sources
Class: Disease or Syndrome

Score 0.3 or more (7):
NPHP1, MAPKBP1, ADAMTS9, WDR19, GLIS2, ANKS6, NPHP4

Score below 0.1, mostly text-mined (10):
- ANPEP (alanyl aminopeptidase, membrane)
- CTNNB1 (catenin beta 1)
- MUC1 (mucin 1, cell surface associated)
- PAX2 (paired box 2)
- VIM (vimentin)
- MLYCD (malonyl-CoA decarboxylase)
- INVS (inversin)
- TINAG (tubulointerstitial nephritis antigen)
- NXPH1 (neurexophilin 1)
- LINC01672 (long independently transcribed non-coding RNA 1672)

Disease: Nephronophthisis, familial juvenile
UMLS: C1855681
